Organism: Caenorhabditis elegans
Source: WormEnrichr library Coexpression Predicted GO Biological Process 2018
Set type: genes predicted for the term from their co-expression with genes already linked to it

Genes (184):
egl-13, egl-2, F43B10.1, F21D12.3, abts-3, ncr-1, hlh-11, unc-51, syd-1, olrn-1, dys-1, lin-14, dlk-1, mrp-2, hlb-1, sad-1, nhr-6, acy-3, madd-2, plx-2, gar-1, ckr-2, unc-68, bug-1, kin-36,
aat-5, mlk-1, egl-8, unc-9, gbb-1, trk-1, nkb-3, rbf-1, dep-1, clip-1, jac-1, bar-1, ccch-1, atgp-1, egl-15, deb-1, klc-2, zfh-2, ccb-1, ist-1, shn-1, slo-2, unc-10, cpna-1, unc-44,
unc-73, ceh-18, gar-2, exc-7, clp-4, unc-103, zfp-1, nhr-3, dgk-1, kin-2, mrp-1, jnk-1, egl-19, madf-9, unc-7, kpc-1, mgl-2, gpcp-1, hlh-30, hda-4, mec-1, dyc-1, F10E7.9, lin-2, unc-104,
cpna-5, pde-1, marc-5, gsa-1, cab-1, egl-44, gpb-1, kin-29, mca-2, unc-80, catp-1, mef-2, C24A8.6, pat-12, unc-43, unc-36, unc-82, ZC190.4, syx-2, cdk-14, fbxl-1, zag-1, pde-6, rimb-1, saeg-1,
nlg-1, syg-1, gid-2, cfi-1, trp-2, mbl-1, exc-5, unc-13, gap-1, zoo-1, dop-5, unc-16, aex-3, frm-3, B0198.3, jph-1, nlp-14, unc-14, unc-18, hif-1, unc-53, cdka-1, lin-17, rig-6, cca-1,
lgc-50, slo-1, ida-1, unc-2, eps-8, lgc-39, nep-2, kin-1, soc-2, unc-41, sek-1, sma-9, tub-2, nkb-1, gpa-7, acy-1, eef-1A.2, zip-9, ptp-3, unc-49, tmc-1, npr-28, pkc-1, tax-6, qui-1,
sup-37, tom-1, mca-3, lin-59, unc-83, vhp-1, svh-5, let-756, pde-4, ace-2, unc-64, egl-10, lin-18, par-1, plc-1, unc-79, sem-4, pry-1, dyn-1, tpa-1, kcc-2, cebp-1, feh-1, rbc-1, daf-5,
unc-70, nhx-4, twk-8, camt-1, pdfr-1, F54D1.6, ptl-1, ceh-14, cccp-1

Set: regulation of innate immune response (GO:0045088)
